Relations of Homo sapiens E2F7 in curated interaction databases, through Pathway Commons

E2F7 interacts with APEX1 (BioGRID) [PMID 28986522]; C6orf141 (IntAct/BioGRID) [PMID 28514442, 33961781]; CCND1 (BioGRID) [PMID 21654808]; CCNF (BioGRID) [PMID 31475738]; CIC (BioGRID) [PMID 29844126]; CRYAA (BioGRID) [PMID 24453475]; CTBP1 (IntAct/BioGRID) [PMID 26186194, 31041561, 35016035]; CYLD (BioGRID) [PMID 27591049]; DCAF7 (IntAct) [PMID 35016035]; DCP1B (IntAct/BioGRID) [PMID 25036637]; E2F8 (IntAct) [PMID 18202719]; FHL2 (BioGRID) [PMID 33961781]; GRWD1 (BioGRID) [PMID 29991511]; H3C1 (BioGRID) [PMID 26527279]; H3C10 (BioGRID) [PMID 26527279]; H3C11 (BioGRID) [PMID 26527279]; H3C12 (BioGRID) [PMID 26527279]; H3C2 (BioGRID) [PMID 26527279]; H3C3 (BioGRID) [PMID 26527279]; H3C4 (BioGRID) [PMID 26527279]; H3C6 (BioGRID) [PMID 26527279]; H3C7 (BioGRID) [PMID 26527279]; H3C8 (BioGRID) [PMID 26527279]; HIF1A (BioGRID) [PMID 26681691]; HSD17B7P2 (BioGRID) [PMID 33961781].
E2F7 interacts with HSFY1 (IntAct/BioGRID) [PMID 25036637]; HSFY2 (IntAct/BioGRID) [PMID 25036637]; IFI16 (BioGRID) [PMID 31665637]; LATS1 (BioGRID) [PMID 35941108]; LCK (IntAct/BioGRID) [PMID 31980649]; LTN1 (BioGRID) [PMID 29540532]; MEPCE (BioGRID) [PMID 29845934]; MN1 (BioGRID) [PMID 31839203]; PRMT1 (BioGRID) [PMID 34728620]; PTCH1 (BioGRID) [PMID 26885983]; RC3H1 (BioGRID) [PMID 26170170]; RUVBL1 (IntAct/BioGRID) [PMID 17353931]; SMURF1 (BioGRID) [PMID 23184937]; SNAI1 (BioGRID) [PMID 29331416]; SNX27 (BioGRID) [PMID 34315543]; STAG2 (BioGRID) [PMID 31010829]; UPF1 (BioGRID) [PMID 31732746]; USP22 (BioGRID) [PMID 34339800]; VIRMA (BioGRID) [PMID 29507755]; ZRANB1 (BioGRID) [PMID 35944360].